# abnormal ulna morphology

Organism: Mus musculus
Source: Mouse Genome Informatics, Mammalian Phenotype annotations of single-gene genotypes

any structural anomaly of the medial and larger of the two bones of the forearm

Genes whose perturbation gives this phenotype (30):
- Amer1 (APC membrane recruitment 1): Amer1<tm1.2Nbar>/Y PMID:21571217
- Cdk20 (cyclin dependent kinase 20): Cdk20<tm1.1Jegg>/Cdk20<tm1.1Jegg> PMID:28817564
- Cilk1 (ciliogenesis associated kinase 1): Cilk1<tm1a(KOMP)Mbp>/Cilk1<tm1a(KOMP)Mbp> PMID:24853502
- Col2a1 (collagen, type II, alpha 1): Col2a1<Lpk>/Col2a1<+> PMID:22028304
- Col9a2 (collagen, type IX, alpha 2): Col9a2<tm1b(EUCOMM)Wtsi>/Col9a2<tm1b(EUCOMM)Wtsi>
- Cpap (centrosome assembly and centriole elongation protein): Cpap<tm1a(EUCOMM)Wtsi>/Cpap<tm1a(EUCOMM)Wtsi>
- Cyp27b1 (cytochrome P450, family 27, subfamily b, polypeptide 1): Cyp27b1<tm1b(EUCOMM)Hmgu>/Cyp27b1<tm1b(EUCOMM)Hmgu>
- Duoxa2 (dual oxidase maturation factor 2): Duoxa2<tm1b(KOMP)Wtsi>/Duoxa2<tm1b(KOMP)Wtsi>
- Fbn2 (fibrillin 2): Fbn2<em1(IMPC)Rbrc>/Fbn2<em1(IMPC)Rbrc>
- Fgfr3 (fibroblast growth factor receptor 3): Fgfr3<tm4.1Cxd>/Fgfr3<+> PMID:10861287
- fl: fl/fl
- Flnb (filamin, beta): Flnb<Gt(RRF239)Byg>/Flnb<Gt(RRF239)Byg> PMID:17635842; Flnb<tm1Vshn>/Flnb<tm1Vshn> PMID:17510210
- Fmn1 (formin 1): Fmn1<ld-3J>/Fmn1<ld-3J>; Fmn1<ld-Lsk>/Fmn1<ld-Lsk> PMID:17554679
- Hoxa11 (homeobox A11): Hoxa11<tm1Ssp>/Hoxa11<tm1Ssp> PMID:7902826
- Hoxd11 (homeobox D11): Hoxd11<tm1Ipc>/Hoxd11<tm1Ipc> PMID:7816839
- Hoxd12 (homeobox D12): Hoxd12<m1Hsj>/Hoxd12<m1Hsj> PMID:19108020
- Ift80 (intraflagellar transport 80): Ift80<tm1a(KOMP)Wtsi>/Ift80<+>
- Lrrk1 (leucine-rich repeat kinase 1): Lrrk1<tm1b(KOMP)Wtsi>/Lrrk1<tm1b(KOMP)Wtsi>
- Ltbp1 (latent transforming growth factor beta binding protein 1): Ltbp1<tm1a(EUCOMM)Wtsi>/Ltbp1<tm1a(EUCOMM)Wtsi>
- Morc2a (microrchidia 2A): Morc2a<em1(IMPC)Wtsi>/Morc2a<em1(IMPC)Wtsi>
- Pkd1 (polycystin 1, transient receptor potential channel interacting): Pkd1<tm1Rsa>/Pkd1<tm1Rsa> PMID:11593033
- Ror2 (receptor tyrosine kinase-like orphan receptor 2): Ror2<tm1Gdy>/Ror2<tm1Gdy> PMID:10700181
- Runx2 (runt related transcription factor 2): Runx2<tm1Mjo>/Runx2<tm1Mjo> PMID:10072783
- Sik3 (SIK family kinase 3): Sik3<tm1a(EUCOMM)Hmgu>/Sik3<tm1a(EUCOMM)Hmgu>
- Slc29a4 (solute carrier family 29 (nucleoside transporters), member 4): Slc29a4<tm1b(KOMP)Wtsi>/Slc29a4<tm1b(KOMP)Wtsi>
- Tbx15 (T-box 15): Tbx15<tm1Akis>/Tbx15<tm1Akis> PMID:15652702
- Tbx3 (T-box 3): Tbx3<tm1Pa>/Tbx3<tm1Pa> PMID:12668638
- Tent5a (terminal nucleotidyltransferase 5A): Tent5a<em1(IMPC)Ccpcz>/Tent5a<em1(IMPC)Ccpcz>
- Tram2 (translocating chain-associating membrane protein 2): Tram2<tm1a(KOMP)Wtsi>/Tram2<tm1a(KOMP)Wtsi>
- Wnt7a (WNT family member 7A): Wnt7a<px>/Wnt7a<px>; Wnt7a<px-r>/Wnt7a<px-r>

Further genes annotated to more specific terms (57):
Ano6, Bmp5, Bpnt2, Cbs, Ccn2, Chkb, Col1a1, Dbf, Esr1, Esr2, Evc, Evc2, Evx2, Fbn1, Fgf10, Fgf18, Fgf9, Foxc1, Gdf5, Gli2, Gli3, Grem1, Hoxd13, Ifitm5, Ift172,
Ihh, Il6st, Inpp4b, Lgi4, Lmx1b, Lnpk, Nabp2, Npr2, Pappa2, Pbxip1, Pds5b, Phex, Phospho1, Pkdcc, Postn, Prkg2, Prrx1, Pthlh, Reck, Ryk, Sc5d, Sfrp2, Smpd3, Sox9, Sp8,
tch, Tgfb2, Thra, Tnni2, Trp63, Wnt5a, Xylt1

Identifier: MP:0005108
Parent terms: is a abnormal forelimb zeugopod morphology; is a abnormal limb long bone morphology
Child terms with annotated genes: absent ulna (7); bowed ulna (14); decreased diameter of ulna (2); increased diameter of ulna (5); fused radius and ulna (2); abnormal olecranon morphology (4); decreased ulna size (47); increased ulna size (1)
